GAD Gene-Disease Associations
Organism: Homo sapiens
Source: Harmonizome
Gene-disease associations curated from genetic association studies

KRAS, PTPN1 (cardiomyopathy, hypertrophic; hypertrophic cardiomyopathy; noonan syndrome; pulmonary valve stenosis; syndrome; turner's phenotype, karyotype normal; disease cluster belonging to disease group cardiovascular (Genetic Association Database))
NR3C1 (bcli restriction fragment length polymorphism at the glucocorticoid receptor gene locus; disease cluster belonging to disease group other (Genetic Association Database))
ACKR1 (duffy antigen receptor; disease cluster belonging to disease group unknown (Genetic Association Database))
CD14 (septic shock (susceptibility & mortality); disease cluster belonging to disease group immune (Genetic Association Database))
ITGA2, PTH (cardiovascular mortality; disease cluster belonging to disease group cardiovascular (Genetic Association Database))
CMA1 (ards mortality; disease cluster belonging to disease group other (Genetic Association Database))
TNF (septic shock susceptibility & mortality; disease cluster belonging to disease group immune (Genetic Association Database))
ADRA1A, ADRB2 (mortality in trauma patients; disease cluster belonging to disease group other (Genetic Association Database))
TNF (pre-term delivery infant mortality and malaria morbidity; disease cluster belonging to disease group other (Genetic Association Database))
SERPINE1 (decreased risk of cerebrovascular mortality; disease cluster belonging to disease group other (Genetic Association Database))
MPO (reduced risk of lung cancer; disease cluster belonging to disease group cancer (Genetic Association Database))
ABCB1 (graves disease; hashimoto disease; hyperthyroidism; hypothyroidism; disease cluster belonging to disease group immune (Genetic Association Database))
FABP2 (cardiovascular diseases; insulin resistance; obesity; disease cluster belonging to disease group cardiovascular (Genetic Association Database))
CCL2 (kidney diseases; lupus erythematosus, systemic; systemic lupus erythematosus; thrombocytopenia; disease cluster belonging to disease group immune (Genetic Association Database))
APEX1, PARP1, XRCC1 (lymphatic metastasis; thyroid neoplasms; disease cluster belonging to disease group cancer (Genetic Association Database))
XPC (carcinoma, squamous cell; head and neck neoplasms; laryngeal neoplasm; laryngeal neoplasms; squamous cell carcinoma; disease cluster belonging to disease group cancer (Genetic Association Database))
CYP2D6 (cyp2d6 poor metabolizer phenotype.; disease cluster belonging to disease group metabolic (Genetic Association Database))
SERPINE1 (coronary artery disease; sudden cardiac death; disease cluster belonging to disease group cardiovascular (Genetic Association Database))
APOE, APP (alzheimer disease; down syndrome;; disease cluster belonging to disease group neurological (Genetic Association Database))
MC2R (glucocorticoid deficiency; disease cluster belonging to disease group metabolic (Genetic Association Database))
TNFRSF1A (tumor necrosis factor receptor-associated periodic syndrome; disease cluster belonging to disease group immune (Genetic Association Database))
AR (longer androgen receptor cag repeats; disease cluster belonging to disease group metabolic (Genetic Association Database))
MC2R, MRAP, STAR (familial glucocorticoid deficiency)
IL38 (interleukin 1 receptor antagonist protein)
DRD2 (brain receptor-binding characteristics; disease cluster belonging to disease group neurological (Genetic Association Database))
MS4A2 (immunoglobulin e receptor-mediated histamine release from basophils; disease cluster belonging to disease group other (Genetic Association Database))
INSR (decreased levels of insulin-receptor messenger ribonucleic acid; disease cluster belonging to disease group other (Genetic Association Database))
DRD2 (reduced dopamine d2 receptor binding; disease cluster belonging to disease group other (Genetic Association Database))
OPRM1 (acth, rate of decrease; acth, rate of increase; cortisol response to opioid receptor blockade; disease cluster belonging to disease group neurological (Genetic Association Database))
F2R (platelet receptor density and the response to sfllrn; disease cluster belonging to disease group other (Genetic Association Database))
